# Kidney Diseases

Organism: Homo sapiens
Source: Comparative Toxicogenomics Database

Marker or mechanism genes (88):
- ABCB1A: PMID 24502637
- SLC12A3 (solute carrier family 12 member 3): PMID 21865292
- NPHS1 (NPHS1 adhesion molecule, nephrin): PMID 12012391, 16382022
- HOXA11 (homeobox A11): PMID 7596412
- AGTR1 (angiotensin II receptor type 1): PMID 9596920
- MXI1 (MAX interactor 1, dimerization protein): PMID 23316056
- THG1L (tRNA-histidine guanylyltransferase 1 like): PMID 21784897
- EGF (epidermal growth factor): PMID 21865292
- MIR30E (microRNA 30e): PMID 31697999
- WNT4 (Wnt family member 4): PMID 11832423
- ALAD (aminolevulinate dehydratase): PMID 23792432, 24631795
- SIX2 (SIX homeobox 2): PMID 18570229
- LRP2 (LDL receptor related protein 2): PMID 17632512
- MIR191 (microRNA 191): PMID 31775542
- THAS (thoracoabdominal syndrome): PMID 4039891
- IFT122 (intraflagellar transport 122): PMID 20493458
- CLU (clusterin): PMID 21258088, 21593213, 24863737
- CALB1 (calbindin 1): PMID 21258088, 21865292
- IL33 (interleukin 33): PMID 21949094
- NR4A1 (nuclear receptor subfamily 4 group A member 1): PMID 24722447
- SOD2 (superoxide dismutase 2): PMID 19917352, 21571061
- UMOD (uromodulin): PMID 19430482, 8486146
- NOS2 (nitric oxide synthase 2): PMID 18441258
- RBP4 (retinol binding protein 4): PMID 22061828
- GLIS2 (GLIS family zinc finger 2): PMID 17618285
- TGFB1 (transforming growth factor beta 1): PMID 11682445, 14675041, 18390891
- FAS (Fas cell surface death receptor): PMID 38555047
- FGF2 (fibroblast growth factor 2): PMID 8995747
- CYP2C8 (cytochrome P450 family 2 subfamily C member 8): PMID 18769365
- MIOX (myo-inositol oxygenase): PMID 35100813
- NEK8 (NIMA related kinase 8): PMID 18199800
- MPO (myeloperoxidase): PMID 19913069
- TERT (telomerase reverse transcriptase): PMID 16968891
- LY6G: PMID 19913069
- SLC47A1 (solute carrier family 47 member 1): PMID 24001450, 35710981
- SLC7A9 (solute carrier family 7 member 9): PMID 21572414
- TFAP2A (transcription factor AP-2 alpha): PMID 19685247
- GATM (glycine amidinotransferase): PMID 22061828
- MIR21 (microRNA 21): PMID 23469132
- PARP1 (poly(ADP-ribose) polymerase 1): PMID 20561897, 21884784
- LEPR (leptin receptor): PMID 20567778, 33345901
- LCN2 (lipocalin 2): PMID 19349640, 20181666, 20438795, 27026710
- MTHFR (methylenetetrahydrofolate reductase): PMID 18551038
- HAVCR1 (hepatitis A virus cellular receptor 1): PMID 19349640, 20181666, 20438795, 21888673, 23019274
- REN (renin): PMID 12414515, 6156352, 8723173
- FGA (fibrinogen alpha chain): PMID 8097946, 8639778
- ACE (angiotensin I converting enzyme): PMID 8642790
- MIR192 (microRNA 192): PMID 24880025
- CDH1 (cadherin 1): PMID 31697999
- NPR1 (natriuretic peptide receptor 1): PMID 20881240
- APC (APC regulator of Wnt signaling pathway): PMID 35362542
- TTC21B (tetratricopeptide repeat domain 21B): PMID 21258341
- CYP3A5 (cytochrome P450 family 3 subfamily A member 5): PMID 18408564, 20526235
- ACTA2 (actin alpha 2, smooth muscle): PMID 19913069, 31697999
- ADRA1B (adrenoceptor alpha 1B): PMID 18257748
- CASP1 (caspase 1): PMID 22647887
- FABP4 (fatty acid binding protein 4): PMID 30215792
- GSTP1 (glutathione S-transferase pi 1): PMID 12868187
- ACKR3 (atypical chemokine receptor 3): PMID 22880115
- SV2B (synaptic vesicle glycoprotein 2B): PMID 16943307
- VIM (vimentin): PMID 31697999
- INS2: PMID 29211853
- PPARA (peroxisome proliferator activated receptor alpha): PMID 16316343
- CST3 (cystatin C): PMID 22525860, 24863737
- CYBB (cytochrome b-245 beta chain): PMID 20116427
- PYCARD (PYD and CARD domain containing): PMID 22647887, 24508291
- PCSK5 (proprotein convertase subtilisin/kexin type 5): PMID 18519639
- KL (klotho): PMID 23665422
- MIR30D (microRNA 30d): PMID 31697999
- RPGRIP1L (RPGRIP1 like): PMID 17558407, 17558409
- RASAL1 (RAS protein activator like 1): PMID 23665422
- RGN (regucalcin): PMID 18805471
- HOXD11 (homeobox D11): PMID 7596412
- WNK1 (WNK lysine deficient protein kinase 1): PMID 21865292
- SPP1 (secreted phosphoprotein 1): PMID 27026710
- AGT (angiotensinogen): PMID 12414515, 15213268, 17989111, 21896938, 31098697
- POMC (proopiomelanocortin): PMID 6143199
- EDN1 (endothelin 1): PMID 10399635, 15106802, 8604712
- RRM2B (ribonucleotide reductase regulatory TP53 inducible subunit M2B): PMID 19138848
- PTGS2 (prostaglandin-endoperoxide synthase 2): PMID 19643929
- CDKN1A (cyclin dependent kinase inhibitor 1A): PMID 16968891
- CTSD (cathepsin D): PMID 15213268
- B2M (beta-2-microglobulin): PMID 17303580, 2202081, 24863737
- MT4 (metallothionein 4): PMID 19921116
- ALB (albumin): PMID 16316336, 17303580, 20438795, 21338618, 2386429
- TFF3 (trefoil factor 3): PMID 24863737
- SPARC (secreted protein acidic and cysteine rich): PMID 12660331
- CNNM2 (cyclin and CBS domain divalent metal cation transport mediator 2): PMID 23027747

Therapeutic target genes (15):
- IL1RN (interleukin 1 receptor antagonist): PMID 9370186
- PYCARD (PYD and CARD domain containing): PMID 22647887, 24508291
- SMPD1 (sphingomyelin phosphodiesterase 1): PMID 26980705
- TGFB1 (transforming growth factor beta 1): PMID 11682445, 14675041, 18390891
- SLC22A2 (solute carrier family 22 member 2): PMID 22525860
- MIR29A (microRNA 29a): PMID 30642005
- IL17A (interleukin 17A): PMID 37815028
- IGF1 (insulin like growth factor 1): PMID 8825380
- NQO1 (NAD(P)H quinone dehydrogenase 1): PMID 21613233
- CD59 (CD59 molecule (CD59 blood group)): PMID 31618666
- NFE2L2 (NFE2 like bZIP transcription factor 2): PMID 20605904
- ANXA1 (annexin A1): PMID 20484890
- EPO (erythropoietin): PMID 20606417, 32909846
- CSF3 (colony stimulating factor 3): PMID 19429242
- CTF1 (cardiotrophin 1): PMID 23335628

Identifier: MESH:D007674
